Organism: Xenopus tropicalis
Source: Gene Ontology annotations
Aspect: biological process
Evidence codes: IEA electronic annotation

Genes annotated directly (2):
- prps1 (phosphoribosyl pyrophosphate synthetase 1): acts upstream of or within, IEA
- prps2 (phosphoribosyl pyrophosphate synthetase 2): acts upstream of or within, IEA

Further genes annotated to more specific terms (34):
ada, adk, adsl, adss1, adss2, ampd1, ampd2, ampd3, aprt, aprtl, atic, cad, dhodh, gart, gmps, hprt1, impdh1, impdh2, LOC100145149, LOC100485140, LOC116407971, LOC116408752, nudt2, paics, paics.2,
pfas, ppat, rfk, uck1, uck2, uckl1, umps, upp1, upp2

GO term: ribonucleoside monophosphate biosynthetic process
The chemical reactions and pathways resulting in the formation of a ribonucleoside monophosphate, a compound consisting of a nucleobase linked to a ribose sugar esterified with phosphate on the sugar.
Identifier: GO:0009156
Synonyms: ribonucleoside monophosphate anabolism; ribonucleoside monophosphate biosynthesis; ribonucleoside monophosphate formation; ribonucleoside monophosphate synthesis
Parent terms: is a nucleoside monophosphate biosynthetic process
Child terms with annotated genes: purine ribonucleoside monophosphate biosynthetic process (24); pyrimidine ribonucleoside monophosphate biosynthetic process (9); FMN biosynthetic process (1)
